Organism: Homo sapiens
Source: Probes & Drugs

Targets (7):
- PRKAA1 (protein kinase AMP-activated catalytic subunit alpha 1): cellular pActivity 9.0
- PRKAA2 (protein kinase AMP-activated catalytic subunit alpha 2): cellular pActivity 9.0
- PRKAB1 (protein kinase AMP-activated non-catalytic subunit beta 1): cellular pActivity 9.0
- PRKAB2 (protein kinase AMP-activated non-catalytic subunit beta 2): cellular pActivity 9.0
- PRKAG1 (protein kinase AMP-activated non-catalytic subunit gamma 1): cellular pActivity 9.0
- PRKAG2 (protein kinase AMP-activated non-catalytic subunit gamma 2): cellular pActivity 9.0
- PRKAG3 (protein kinase AMP-activated non-catalytic subunit gamma 3): cellular pActivity 9.0

Compound: MK-8722
